Organism: Homo sapiens
Source: ChEA3 tissue library, urinary
Content: genes co-expressed with the factor in samples of this tissue

Co-expressed genes (300):
PI15, ARL5AP2, MMP16, MYH3, CTNNA3, COL3A1, MYH8, ASPN, NRXN1, OGN, EPHA3, PPP1R3A, SGCD, TNXB, PDE5A, TTN, SCN7A, SMPX, RP11-131K17.1, COL6A6, RPL7P36, COL1A2, KLHL41, COL14A1, MYL1,
XIRP1, GRIA2, SEMA3D, RASL12, ELN, MYL11, COL16A1, NRK, COL5A2, SMYD1, MYO18B, ACTA1, CA3, RP11-556G22.1, COL5A1, KERA, DUSP29, IL1RAPL1, FNDC1, SBSPON, LMOD2, KLHL40, SSR1P2, ST6GAL2, NEB,
CKM, APOBEC2, DEFA1B, U66059.29, ITGA1, FAT3, MTND6P20, MYOZ1, ELANE, LRFN5, COL9A3, RP11-87N24.1, DEFA1, RP11-428L21.2, ASB5, DOK6, AC005008.3, ADAMTS19, DCLK1, PRTN3, DEFA3, UNC45B, ADAM33, KCTD12, RYR1,
GAS7, ST6GALNAC5, RBMS3, ARHGAP36, AC005086.3, GPC6, ENO3, CNTNAP4, CLEC18A, RP11-766F14.2, AC092013.1, SYNPO2, RP11-147B8.4, GUCY1A2, RP11-173M1.3, PSMC1P13, XIRP2, KIRREL2, MYH7, CTB-159G17.4, CASQ2, SRL, EML2, ATRNL1, FERMT2,
ADGRL3, NRAP, HMGCLL1, MS4A3, FAM166AP6, TNMD, TRPC6, COL24A1, SPCS1, BMP5, SSU72P1, RP11-285M22.2, LAMA2, ASAH2B, CLEC18B, GAD2, AC144838.2, SPATA31E3P, CAMK2D, CTB-56J15.1, PDZRN3, KLHL1, TNNI1, DSEL, CLEC18C,
PLN, MYOM1, CSRNP3, PEG3, NFIB, CDH11, TATDN2P3, H2BC8, MYLK, FLRT3, PDLIM3, OR7C2, RP11-508N22.11, ARMCX1, SLC2AXP1, H2BC3, CACNA1G, H4C6, RP11-524L6.4, CH17-118O6.4, RAB37, MYH2, OR4K5, H2BC9, H4C4,
PDZRN4, DUX4L25, GRM7, MTND6P10, H1-3, ABCD1P2, ADAMTS2, TMEM132C, SLMAP, FAT4, AC079395.1, DMD, MEOX2, CLXN, OR10V1, TCF4, RP11-175G14.2, OR4M1, H2AC21, SLC6A2, ASTN1, F10, H4C8, H2AC8, CAPN6,
NECAB1, SGCG, H2BC10, HEPN1, RP11-638L3.2, H4C11, IFT88, MYMK, PLAGL1, PPEF2, ARHGAP28, RP6-60B16.1, MYOCD, ARMC3, OR4K1, BTF3L4P4, MAGEH1, MAGEL2, RP11-548K12.5, GPR137C, SIGLEC21P, H4C16, RP11-63N3.2, QPRT, IGKV2D-14,
VWA3A, ZNF781, CACNA1S, FOXJ1, ID4, OPCML, OSBPL10, H4C2, AF254982.2, KB-1582A10.2, MED15P7, GPX7, H4C3, RP5-1125M8.3, CT476828.20, CBLN4, MICU3, DUX4L31, H2BC4, RP11-812D23.1, RARRES2P10, KCNT2, IGDCC4, PPP1R12A, C10orf120,
SCUBE3, INMT, RP11-415D17.1, LINC02914, ZNF354C, GSTT1, CCDC102B, OR4C5, PRR32, FOXP2, RAB9B, EMILIN1, AC105443.2, CCER1, H1-5, ZNF385D, NBEA, DUX4L19, EIF1AD, DUX4L26, CRPPA, H4C5, SUN5, OR5AP2, OR4D5,
DDAH2, EMX2, TRDN, CTD-3187F8.7, SCAND3P1, CLDN3, GPC3, SERPINF1, PDE4D, SPARC, IL17RD, PRDM5, SIGLEC20P, NOBOX, MROH5, DUX4L16, ADGRB3, GREP1, POLI, KRTAP13-3, PRR20A, PRR20B, PRR20D, PRR20E, COL6A2,
UAP1L1, RAB23, OR4K14, NOX5, B3GLCT, COL5A3, ZNF624, H2AC6, MTND4LP31, CRB2, TENT5A, TMEM225, MAGED2, C18orf63, SLC20A1P3, RP11-162I7.2, OR5L2, MZB1, DUX4L18, OR8J2, SAMD13, BCHE, TCEAL7, NDN, RP11-460E7.8

Transcription factor: MYF5 (myogenic factor 5)
